hsa-miR-3923
Homo sapiens, Harmonizome dataset TargetScan Predicted Conserved microRNA Targets

Link: http://www.targetscan.org/cgi-bin/targetscan/vert_70/targetscan.cgi?mirg=hsa-miR-3923
Set type: microRNA
Association: target gene-microRNA associations predicted using conserved miRNA seed sequences
Measurement: association by computational motif search

Genes (86):
RNF38 RBFOX2 TUT4 KRAS LIFR GCFC2 TWF1 HS3ST1 ZBTB44 STK35 SPTB SKP1 DORIP1 SMURF1 TET1 EFNB1 DNAAF9 ARL5B GCLM PHAX GPRASP3 PPP2R2B MRGBP RAB10 GORASP2
ZBTB10 CACNB2 RPS6KA3 TMEM167B SLC30A4 BBS5 STAT5B SECISBP2L RAB3IP UBE2V2 CEP350 ATP1B1 RBMS1 CSNK1D BACH2 ZRANB2 CPD RAB6A PAM B4GALT6 KDM7A TPPP IPCEF1 RNF44 DENND1B
BNC2 WNK1 NR2C2 AFF3 PRPF40A BICRA GAPVD1 ANKRD12 RPRD1B ATP2B4 TGFB2 AMPD3 SPTBN1 SIN3A QKI RGS5 KIAA1549 ERMN BTG1 HLF MEX3A YAF2 SYT1 SEC62 RIC8B
ZMIZ1 KCNC1 AFF2 LIN54 TMED5 MAP3K2 ERBB4 VAMP2 PXMP4 RAP1GAP2 HCFC2
